endopeptidase activator activity (GO:0061133)
Homo sapiens, miEAA, GO Annotations indirect mature

microRNAs (215):
hsa-miR-331-3p, hsa-miR-6870-5p, hsa-miR-1322, hsa-miR-3620-3p, hsa-miR-520c-3p, hsa-miR-6783-3p, hsa-miR-6751-5p, hsa-miR-6734-5p, hsa-miR-2276-3p, hsa-miR-4779, hsa-miR-1238-3p, hsa-miR-30c-2-3p, hsa-miR-4644, hsa-miR-4477b, hsa-miR-15b-5p, hsa-miR-6758-5p, hsa-miR-24-3p, hsa-miR-4447, hsa-miR-6792-5p, hsa-miR-186-5p, hsa-miR-1275, hsa-miR-4747-5p, hsa-miR-6865-3p, hsa-miR-3689b-3p, hsa-miR-4710,
hsa-miR-302b-3p, hsa-miR-515-5p, hsa-miR-186-3p, hsa-miR-759, hsa-miR-3117-5p, hsa-miR-6133, hsa-miR-6769a-5p, hsa-miR-5698, hsa-miR-6856-5p, hsa-miR-491-5p, hsa-miR-7110-5p, hsa-miR-214-5p, hsa-miR-6784-3p, hsa-miR-6857-5p, hsa-miR-302d-3p, hsa-miR-6838-5p, hsa-miR-185-5p, hsa-miR-891a-5p, hsa-miR-6804-5p, hsa-miR-1-3p, hsa-miR-1206, hsa-miR-124-3p, hsa-miR-3689d, hsa-miR-4525, hsa-miR-125b-5p,
hsa-miR-769-3p, hsa-miR-6769b-5p, hsa-miR-6803-5p, hsa-miR-4292, hsa-miR-6797-5p, hsa-miR-1276, hsa-miR-922, hsa-miR-363-5p, hsa-miR-6760-5p, hsa-miR-5010-5p, hsa-miR-519c-3p, hsa-miR-2117, hsa-miR-744-5p, hsa-miR-1293, hsa-miR-6748-5p, hsa-miR-7111-5p, hsa-miR-6129, hsa-miR-584-3p, hsa-miR-6132, hsa-miR-519b-3p, hsa-miR-421, hsa-miR-2355-5p, hsa-miR-6756-5p, hsa-miR-34c-3p, hsa-miR-302c-3p,
hsa-miR-520b-3p, hsa-miR-1273h-5p, hsa-miR-654-5p, hsa-miR-4450, hsa-miR-3662, hsa-miR-6842-5p, hsa-miR-4665-5p, hsa-miR-7854-3p, hsa-miR-7106-5p, hsa-miR-6766-5p, hsa-miR-149-3p, hsa-miR-302e, hsa-miR-2467-3p, hsa-miR-375-3p, hsa-miR-93-3p, hsa-miR-3173-3p, hsa-miR-19a-3p, hsa-miR-6862-3p, hsa-miR-4533, hsa-miR-6783-5p, hsa-miR-3689a-3p, hsa-miR-6788-5p, hsa-miR-6852-5p, hsa-miR-424-5p, hsa-miR-497-5p,
hsa-miR-4510, hsa-miR-4728-5p, hsa-miR-23b-3p, hsa-miR-6728-3p, hsa-miR-6861-5p, hsa-miR-372-3p, hsa-miR-6791-5p, hsa-miR-30b-3p, hsa-miR-625-5p, hsa-miR-6878-5p, hsa-miR-15a-5p, hsa-miR-3678-3p, hsa-miR-4428, hsa-miR-195-5p, hsa-miR-520d-3p, hsa-miR-887-5p, hsa-miR-335-5p, hsa-miR-34a-3p, hsa-miR-4723-5p, hsa-miR-6745, hsa-miR-30c-1-3p, hsa-miR-6779-5p, hsa-miR-6825-5p, hsa-miR-6778-5p, hsa-miR-6780a-5p,
hsa-miR-539-5p, hsa-miR-6835-5p, hsa-miR-1321, hsa-miR-4651, hsa-miR-608, hsa-miR-373-3p, hsa-miR-8085, hsa-miR-3175, hsa-miR-7-5p, hsa-miR-155-5p, hsa-miR-548c-3p, hsa-miR-5693, hsa-miR-5692a, hsa-miR-26b-3p, hsa-miR-4311, hsa-miR-4306, hsa-miR-6127, hsa-miR-3158-5p, hsa-miR-519a-3p, hsa-miR-92b-3p, hsa-let-7b-5p, hsa-miR-32-5p, hsa-miR-541-3p, hsa-miR-19b-3p, hsa-miR-6130,
hsa-miR-484, hsa-miR-3192-5p, hsa-miR-4684-5p, hsa-miR-92a-3p, hsa-miR-16-1-3p, hsa-miR-7156-5p, hsa-miR-4726-3p, hsa-miR-520a-3p, hsa-miR-4739, hsa-miR-583, hsa-miR-4716-3p, hsa-miR-519e-5p, hsa-miR-4756-5p, hsa-miR-6794-5p, hsa-miR-503-3p, hsa-miR-548au-3p, hsa-miR-4326, hsa-miR-6799-5p, hsa-miR-4725-3p, hsa-miR-570-3p, hsa-miR-521, hsa-miR-6768-5p, hsa-miR-1249-5p, hsa-miR-324-5p, hsa-miR-6785-5p,
hsa-miR-6731-5p, hsa-miR-145-5p, hsa-miR-7515, hsa-miR-139-5p, hsa-miR-6742-3p, hsa-miR-16-5p, hsa-miR-6780b-5p, hsa-miR-6510-5p, hsa-miR-6883-5p, hsa-miR-6836-5p, hsa-miR-106b-3p, hsa-miR-5196-5p, hsa-miR-765, hsa-miR-6752-5p, hsa-miR-924, hsa-miR-5094, hsa-miR-939-3p, hsa-miR-6851-5p, hsa-miR-26b-5p, hsa-miR-194-3p, hsa-miR-6081, hsa-miR-6750-3p, hsa-miR-425-3p, hsa-miR-7856-5p, hsa-miR-4273,
hsa-miR-4483, hsa-miR-6748-3p, hsa-miR-627-5p, hsa-miR-302a-3p, hsa-miR-504-5p, hsa-miR-520e-3p, hsa-miR-92a-2-5p, hsa-miR-3202, hsa-miR-6891-5p, hsa-miR-3689c, hsa-miR-4455, hsa-miR-1233-5p, hsa-miR-1343-3p, hsa-miR-4271, hsa-miR-4472
